DisGeNET Gene-Disease Associations
Organism: Homo sapiens
Source: Harmonizome
Gene-disease associations sourced from curated repositories, GWAS catalogues, animal models and the scientific literature

Malignant Phyllodes Tumor Of Prostate: AR, EGFR, ERBB2, KLK3
Morphological Abnormality Of The Semicircular Canal: CHD7, ESRP1, FGFR2, MED12
  An abnormality of the morphology of the semicircular canal. (Human Phenotype Ontology, HP_0011380)
Endogenous Endophthalmitis: CRP
Respiratory Papilloma: FOXP3, RHBDL1, RRBP1
Hydronephrosis Due To Pujo: GLI3, TBX18
Generalized Nonconvulsive Seizure Disorder: CACNB4, CHRNA7, JRK, SCN1A
Hemoglobin D Disease: HBB
Glassy Cell Carcinoma: CD44, DDX53, KRT17
Recurrent Craniopharyngioma: KDR, VEGFA
Enlarged Epiphyses: GDF5
  Increased size of epiphyses. (Human Phenotype Ontology, HP_0010580)
Psychosocial Impairment: CRP, FMR1
Peptic Ulcer Perforation: ALB
Metastatic Genitourinary System Carcinoma: SGTA
Marden Walker Like Syndrome: CHST14, SCARF2
Ring Chromosome 3 Syndrome: FGF8, OGA
Uric Acid Concentration: ABCG2
Meconium Peritonitis: ENPP1
Atypical Mycobacteriosis, Familial, X-Linked 2: CYBB
Serous Intraepithelial Carcinoma: TP53
Jensen Syndrome: TIMM8A
  A syndrome that is characterized by sensorineural hearing loss with onset in infancy, followed in adolescence by progressive optic nerve atrophy with loss of vision and in adulthood by progressive dementia. (Human Disease Ontology, DOID_0050867)
Ovarian Hyperstimulation Syndrome, Familial Gestational Spontaneous: FSHR
Perioral Dermatitis: TRPV1
Choreoathetosis/Spasticity, Episodic: SLC2A1
Foster-Kennedy Syndrome: PAX6
Symptomatic Generalized Epilepsy: CACNB4, CHRNA7, GABRB3, JRK, SCN1A
Acute Hemolytic Transfusion Reaction: CD38
Hypersegmentation Of Proximal Phalanx Of Second Finger: GDF5
  Presence of an additional phalanx-like bone, producing an extra, wedge-shaped bone at the base of the proximal phalanx of the second finger. (Human Phenotype Ontology, HP_0006206)
Cellular Schwannoma: CHD4
  A neurilemmoma with a predominantly cellular growth but no Verocay bodies. (Human Disease Ontology, DOID_3196)
Dermatitis Herpetiformis, Familial: BLM, DHX37, MAPK8
Cystic Lesions Of The Pinnae: SLC26A2
